Organism: Homo sapiens
Source: miEAA, miRWalk GO mature

microRNAs (9):
hsa-miR-124-3p, hsa-miR-192-5p, hsa-miR-204-5p, hsa-miR-21-5p, hsa-miR-215-5p, hsa-miR-335-5p, hsa-miR-338-3p, hsa-miR-451a, hsa-miR-744-5p

microRNA set: GO0048771 tissue remodeling
